Gene list: SP in caudal subicular cortex
Species: Homo sapiens
Database: Harmonizome dataset Allen Brain Atlas Prenatal Human Brain Tissue Gene Expression Profiles
Set type: tissue
Association: gene-tissue associations by differential expression of gene across tissues
Measurement: gene expression by microarray

High expression (1521):
MGA ITGB6 LINC00313 TRAPPC1 HIPK2 SPATA31E1 CXCR1 ZKSCAN8 OR5I1 S100A5 UBA7 AQP7P1 TNNI2 VWA5B2 IFNA1 TMEM179 C11orf21 CEP164 SEMA4B ZNF224 CCR3 SCAMP5 FLJ38668 CYTH3 RRP1
KIF26B TSPO2 PYGO1 LMF1 KRT76 MTMR12 GRK7 PRSS47P MAGEC1 ZBTB44 EZH1 LINC01521 NFASC PCDHB8 SUN1 GML DBIL5P F2 NR2C2 LINC02210 GPR146 SYT2 HRH4 BSCL2 ZNF382
OR6N1 APLP1 PCDH8 SOFU1 SLC44A5 MYCL LAT ZNF443 MPV17L CS SLC6A9 PHKG1 INTS7 UPP2 DOCK4 OR10V1 OR10W1 SEMA7A MYL3 UBAP2L LYG1 MANSC4 NYAP1 TRIM65 VPS37B
ZNF235 NRP1 MC5R LINC00475 LYPLA2 ARHGEF3 CD70 PFN4 OR14A16 G6PC2 AP5M1 CYP4A11 NCKAP5 RSAD1 CIMAP1D ANXA9 YWHAEP5 AZGP1 MRPS5 AKAP13 MCU RUSC1-AS1 LCN8 MAP4K1 DAPK1
PLA2G10 DELEC1 KIR2DS4 PALMD PKP2 RNF2 DOT1L TNFSF14 MAGI2 MYO1A ADAMTS3 ALOX15 PLG PPP2R2B FLJ30679 MDN1 PDSS2 CRYZL1 CCSER1 PRAMEF7 RHOT2 DKKL1 KRT23 TAF7 OR2AG1
TRIM64B DYRK1A LOC727799 MTX3 LINC00954 ASMTL-AS1 LOC100288367 SCO1 RPEL1 TAPBPL RFX5 CES4A PSD SH3RF3 CD96 THSD7A ZNF503-AS1 SFTA1P EDEM1 CPN1 FAR2 ATP5MC3 FIBCD1 STS SILC1
MS4A14 GTF2H5 ADAD2 GLYATL1P2 BOD1L1 NMRK1 CXCR2P1 OR5B21 RSPH10B ZNF501 PTF1A PIK3R2 RASD1 ZC3H8 RGPD4 CIROZ STX17-AS1 LOC283861 AGR3 KY LOC440084 PPP4R3B SGK1 PEAR1 ZNF25
SYT5 AVPR1A ITGAM SAMD8 PCGF2 ITIH3 NFKB2 PUS3 FBXO31 COPA POLR3GL CSAD ARSF INTS11 TRIM43 SAYSD1 CASC15 LOC100289230 NEU2 CBL SMARCD1 UBA6 SEC63 KRT8 BTBD9
CSMD1 PRSS12 ZNF551 NFAT5 CLUHP3 GRIN2B MARCHF6 CTAGE15 CYP2C18 KIF5B PTBP2 CD3D SEMA4D LOC392264 TRIM64EP SLC30A4 HID1 STRADA KCNH8 ZNF148 ASTE1 EPN3 TRIM52 TIGD5 ZNF473
PARP16 NFRKB PLAA DND1 CLEC4E SUPV3L1 MXI1 GPATCH8 VASH1 SBK1 INSC CEP85L CRIPAK C2CD4C ABCC12 CD300E SBK2 PTK2 UFL1 TIGAR ZFP91 SNX20 STH AP4E1 SERAC1
ZBTB35 MYORG CEP250 MIA2 ZNF304 CPLANE1 ADAM20 USPL1 TNXB PPFIBP2 PLPPR1 DDO VPS45 PRR15L KLHL35 TVP23A OR2L3 NPTXR MYO19 CNP ZNF704 DLG4 PCNX2 FCRL5 CATSPER4
MRGPRX4 SLC2A9 PCDHGA2 RNF144A STX17 TBX18 ATXN7 LRRC55 PLCG1 ZNF252P-AS1 BIRC6 TMEM181 TMEM219 OR6C2 AGAP4 CBFB LARP4B C9orf152 PPP2R3A GOLGA2P3Y SLC2A3P1 BAGE4 STAU2 MTMR4 STON2
GBP1 ZBTB20 TAS2R50 LRRK1 TLK1 LRP1 EI24 UBE2Q2P1 GTF3C2 INSYN2A EGR4 GPR155 TRIQK ZKSCAN5 PELI1 DPY19L1P1 CDC40 C16orf95 OSBPL3 DNM1L HSF2BP SORT1 ZNF280C ANKIB1 KLF3-AS1
TRIM31 PLGLB1 SWT1 PEX11B KIAA0408 FCHO2 AKR7A2P1 TEX261 SLC26A1 SMAD9 OR2L2 ZNF608 DNAJC18 CSE1L PCDHGA12 ZNF202 ATP2A3 FGF23 TBC1D23 GFOD1 LOC202181 GNA15 DIS3 ODAPH ZBTB3
NUCB1 UBAC2-AS1 CDK5R1 LINC00907 PLCXD2 GMPPB GRPEL1 TNKS TRIM77 INTS1 WAPL ZNF512 ARSH SLC22A5 ZNF468 WDR86-AS1 MMGT1 SEMA3C ADCK1 POLA1 LSM12 SPMAP1 TMEM150A PRDM10 OPCML
ANKRD30B CCDC144NL RSPRY1 ZFP14 STRN CEP78 ACER1 LOC254028 RNGTT KRTAP5-2 LINC02877 INO80 PGBD3 KLHL25 BRS3 PLEKHG7 SPNS3 TMEM69 METTL8 RPAIN ARMC12 TMCC1 NYNRIN OR9Q1 CAMK1D
ENG ZSCAN2 NANOGNB SKIL USP37 IRS1 CASK MIER1 ZBTB33 TMOD3 KLF8 BCAR4 LINC00543 IDO2 FAM151A ZNF770 TRIM71 OGA PI4KAP2 PLA2G2A HERC4 PTPN1 GSX2 SNX12 PAFAH1B1
AP1G1 SACK1A TASL UTP14C RPL3L LOC100286895 OLFM4 THBS3 SPDYC MAP3K9 GNPTAB SLC7A9 INTS2 ABCD2 SLC36A4 TSSK6 RANBP2 KLF9 LPA NEK1 SLC25A40 TRAPPC2 ZNF3 LOC100287825 ITGB7
GOLGA4 NTS QSOX2 CFHR4 ZDHHC23 MED30 VPS37A ZSCAN5B MBOAT2 TXNIP YES1 CES5A CHD9 ZNF354B AKAP10 ERP27 CA7 YWHAE DPH7 FAM106A OGDH OR10H5 SND1-IT1 PBX2 MGC39545
ARHGAP32 PADI6 ATRN ZNF613 FAM120C ZNF488 FBXW11 BTBD7 ZNF321P ORC5 SHE BTNL2 ZBED11 MLLT10 ANGPTL8 LOC441204 MYNN ANKRD40 FGD6 XKR4 MEX3C SYTL3 DYNLT2 CERCAM CRYBB2
ZFPM2 PCDH20 MTDH MRPL30 MAPK14 LOC285074 ARHGEF12 USP15 IRF4 ABL2 DYNC2I1 SPRR4 SHISA6 ASAH2 SCGB1D4 LINC01002 DPY19L1 GCNT1 SLC8A3 UGGT1 C18orf15 KRT8P45 SCN5A KRTAP9-8 LTO1
ETFDH DCP1A RALGAPA1 C22orf31 SPANXA1 KCNMB4 MIDN UNC79 DND1P2 CCNY BTN3A1 SETD3 FBXO33 SPATA31G1 SS18L1 ENAH CNTNAP3 CTAGE6 ABCA7 KMT2E TRIM17 OR51G2 CDH24 KIR2DL1 SNX30
ADGRB2 ATF6B WSB1 RNMT PEX1 ANKRD16 TTLL5 EPC1 RELCH SGCA SPRR2A SLAIN1 RRP15 LDB3 STAT3 COMMD2 SRRM4 TLR6 USP9X EIF2S2 LATS2 SLITRK4 ZNF483 MAPKBP1 ABCB9
EYS DBT SMG5 ANK3 CDC42BPA SLC6A15 RC3H1 PTEN CLDN2 CDKL5 HTR1A NCLN ARL4C C5orf52 IDUA ENTPD5 ABCC5 RAB9B KCNB2 HS1BP3 STX2 STXBP5L VENTXP1 TTN ALOX15B
SIRT5 WDFY2 ZNF311 KLK11 BTN3A3 ZNF699 USP49 TAS2R46 COX15 AFG2A KRTAP4-2 ZNF507 ARHGAP8 ZFP41 RTN4IP1 UGT2B11 PCBP1-AS1 SPRR2C ZNF35 MBTPS2 CARNS1 STPG4 KRTAP10-1 DOLPP1 PIGL
INE1 ZNF709 SLC60A2 FBXO28 DCP2 TBC1D32 GPR63 TMEM200C CUBN XPO5 FCRL1 LPAR5 ZNF614 MIPOL1 LRCH2 DIS3L2 POLK ALG11 LHX6 SH3RF2 FZD1 REG1CP KDM7A PAX5 ZNF667
FBXO11 HSH2D TMEM250 PIAS2 DIRAS1 CHRNB3 LOC646890 ZNF548 OOEP KDM4C SPANXD ZNF324 TTC17 YWHAH-AS1 ITIH4 NAB2 CCR5 PDXDC2P SLC38A9 DCAF5 TADA2A DYRK1B CDC42SE1 LANCL1 EYA1
RPS2 SLC4A7 PIEZO1 ZNF195 INVS PLXNC1 ZNRF2 VPS13C PWAR5 IL21 CLDN20 MSL3 ZC3H11A LIPT1 SLC8A1 CELF5 BPI GOLGA6L5P NAA25 ZNF140 TM4SF4 HNRNPU TRIM69 FICD USH1C
EIF5 AK4 USP7 SLC19A2 RNF144B MTERF1 MED12L IL2RG ARCN1 PPP1R37 COL14A1 ATP13A3 BHLHE22 ZMYM4 UNC45B WNT2 ZNF529 EXOSC1 FRYL SAMSN1 ZNF778 ZNF430 LRIG2 MAP4K5 DDX17
MPZL1 ASXL2 NTRK3 KIAA1328 DGCR8 GCC1 ARHGAP42 UBR2 SETX TAOK1 PXK CRHR2 VWA8 FOSL2 BRWD1 TRIM46 NYX TYW1 RPL13AP5 MS4A15 MSRA ATP12A CCNYL1 KMT5B AR
TAF1L NOVA2 LYLDT1 HSF2 PIGV OBSCN-AS1 FOXP1 CAMTA2 INO80B KRTAP15-1 PHYHIP CEP15 AADAC NR4A3 TANC2 NCBP1 FBXO30 MUC16 ZNF561 GAPDH ZBTB20-AS1 ACTR3 CSN3 RESF1 GSG1
JMY SMAD5-AS1 NFXL1 PDZK1IP1 PDE7A KIT KIDINS220 SIX5 ARB2A HPCA EPB41 NSD1 ATE1 ZNF652 GTPBP8 LINC00239 P2RX3 C1GALT1 ATAT1 TCHH BMP15 SV2B LRP8 ZDHHC3 ABHD6
HTR6 PTRHD1 LOC646626 ZNF292 SFXN2 RPL13AP6 SLC30A7 ABHD2 HCN3 SMCO3 RBM11 PTDSS1 WDR36 PAPOLA MSMP CAMK4 HP1BP3 ELAVL2 KIF13B GABRA2 BSDC1 VPS36 PRO2012 FLJ40712 MOSPD1
SHISA9 RANBP6 SETD1B TCF4 POLR3A ELP1 NPAS2 LIMD2 C10orf53 TBC1D19 CHD6 ANGEL2 PVR ZBTB21 ANGPTL7 CHRM5 PPM1M BACH1 NCAM1 RCBTB2 YIPF1 DEFB114 FBXL4 SPANXA2-OT1 B4GALT1
WDR45 ZBTB5 MIAT LINC01560 HSF4 DESI1 TOR1AIP2 GID4 ZXDA BMS1P1 TPTEP1 PRKCG PDS5B KRT27 RICTOR TSLIG3A NRIP3 LYRM1 SLC6A5 CACNA1E CCNB1IP1 COL19A1 ZNF133 ARID1B PGBD5
SSTR5 PEX11G RASGRP3 RFX7 GOLGA8J NHLH2 MYH10 TXN2 XRN1 CXorf38 GATA2 FAM209B KCNA10 RPL10L RPS21 SMU1 ERBB4 LINC00671 PIP4K2C TOX4 ADARB2-AS1 RAP2B NPCDR1 ZSCAN26 ZZZ3
KYAT1 FER RHBDD1 CDC27 NUFIP1 TDRD9 ATMIN LRRFIP1 DENND5B PLA2G2D SYT14 AQP9 LRP12 ERGIC3 TRERF1 ZNF568 GSR PTAR1 BLVRB ABCA13 RPL23AP32 STAP2 KRT5 FIGLA NTN3
ANKRD36BP1 ACBD4 AHSG S100A3 CDH26 UBQLN1 KLHL24 SNHG29 FAM221B DPPA3P2 ANKZF1 MIR155HG DNAJB14 ATP9A RBM15 JMJD1C-AS1 NR2F1-AS1 EDIL3 AUTS2 TAF1 GPR151 C1QTNF2 TRMT10B SPOCK1 TPD52L2
KPNA6 IQCJ ASCC3 ZBTB16 ENOX1 RPH3AL SLC11A2 ZBTB8A NCOR2 AKAP17A CNTNAP3P2 BMX APRG1 CCDC112 AHCTF1 SLC29A3 VEGFD ZNF605 SBF2 SIAH3 CT62 KLRC4 LRRC37A16P ARL6 VPS41
KCTD9 CLINT1 TMEM260 MRPS10 TPBG LGR5 GALC RIC8B ACVR1C PLCB2 DISC1 PLEKHM3 PATE2 UCP1 LAMB1 KCTD15 EIF5A2 CA9 FBXL5 ELOVL6 SKIC3 HERC2P4 UFC1 CC2D2B CAV2
VPS39 RBP3 VSTM4 ANP32A-IT1 CYB561D2 CSNK1G3 TARBP1 CACNB4 SSTR2 ATG4A HGSNAT DCN CSNK2A3 PRR23B ARL8B TNPO1 C1orf162 MUCL1 C3AR1 CNOT2 LUC7L3 ZC3H14 WWC2-AS2 SLC2A14 LSMEM1
GPD1L TNFRSF18 CD163L1 ACTR3C SP4 PPTC7 KRT71 GCKR CCDC142 PRDM1 CCDC178 DKFZP586I1420 KDM4A RNF216P1 CCL27 CNGB3 PIP ZNF223 B3GNT9 LOC100131471 OSGIN1 TASOR SLC34A1 ADNP KLK7
PTPRJ MOGAT2 CERKL NOL10 MTF1 LGALS4 ARMC8 PRKX ZNF391 GRAP LINC00304 GSDMD PCDHGB5 DGAT2L6 MRGBP RBMY1A3P FSAF1 LOC646127 PROKR1 PCDHGB3 OR10J5 PANK1 SNHG7 SLC35G5 HCG4
CTU1 LRRC28 HNF4A TPT1-AS1 TAF5L FRMPD2 UBASH3B RPL6 KCTD16 LINC01089 CYB5R2 HAX1 SPRY3 MSH4 CFAP96 GRIA2 RPS6KL1 ARL10 CAPRIN2 ITGA10 FAM215A C14orf132 RASGEF1B BPNT2 TNFSF4
SCNN1D KASH5 DAB1 STK4 DYRK2 CCDC171 CYP4F12 AGPAT4-IT1 LSMEM2 ZNF733P LOC100129917 SH3PXD2B TCEANC HCG18 SPRR2D C12orf43 PRRT2 MAPKAPK2 SEMA6D FMNL2 LOC728739 LOC100128816 LIN7A RDH5 H2BW2
MGC27382 SBNO1 RASL11A SFSWAP KCNT2 CEP170 KICS2 RNF17 QTMAN TOGARAM2 FAM47C PART1 PTX3 ITSN1 TMEM62 TMEM59 TRIP12 DERL1 COL8A1 GJA10 CDC5L XPO7 KLHL42 RNF149 FRA10AC1
FREM2 DZANK1 SLC17A7 EFCAB13 MON2 SUSD6 C6orf120 ATAD1 ZNF281 P2RY14 ABHD12 PAIP2B THRSP SSC5D MBOAT4 TBK1 LOC619427 POMK CHST15 ZNF492 GTSF1 PDXDC1 BRD10 ZNF826P SLC2A3
MED6 C11orf71 ZYG11A CDKN2A SMAD2 TRADD BPTF SIM2 P2RX7 TMUB2 ELL ZNF160 BBS9 ZBED10P HOXA3 RBBP6 CLIP1 NLK FAM110B CGGBP1 RPSAP52 ARHGDIA NSMAF VNN2 F2RL1
PHF3 PPP2R2A RMND1 NACAD LAT2 MGC16142 HARBI1 FAM149A SETD2 SERPINA3 ZNF417 UNG PEX5 SSH2 GPR82 CFD USP4 CSNK1A1P1 MRPL48 INO80D VAX1 SETD5 NEO1 OCA2 THOC5
ZNF678 GPD1 PANX2 LARS1 CERS6 HCG9 VCPIP1 HEXIM2 YPEL5 FHAD1 CLN3 RPAP2 MAP3K2 NADK2 TNFRSF9 TGS1 XTBD1 CIAO2B PJVK RPS18 RNF111 STK38 PURG RABGAP1 NPHS1
POLR3B ZHX1 RPS2P32 NFYA MAS1 RPS10 GINS1 LINC00626 ERGIC1 LRRC56 KLF17 PRDM2 DNAH17 KREMEN2 TMEM168 PDE6A WHRN SNRPB2 USP42 CRYBB2P1 KIF6 ZNF616 SSH1 NRDC MLLT1
TTC21B ZFP69 GRIP2 ANKRD13D DCC EPHA5 DENND4A ZNHIT6 CYP7A1 PTBP3 TIPRL PROK2 KLRG1 TLK2 YOD1 UQCRC2 CDKAL1 RNF138 RBBP4P1 EIF2B3 PODXL RIMKLB RIMKLA OR8S1 ALX4
SERPINE1 DCX ZNF347 RNF6 LGALS12 LAMP3 EPB41L3 SMG1P2 PSD4 AZI2 CACFD1 ZNF286A CLSTN2 H2AJ KDM5B SEC31A ZFR RAET1K PIGH GDA PCNX1 ZDHHC13 UBE3A RPL4 RPS3
TACC1 LYST IREB2 LOC391322 HECTD4 TAF6L HERC2P2 ANKRD49 PTPA ERRFI1 SACK1B SGMS1 ZNF675 RIN3 AMOTL1 SLC6A6 FBXL18 EIF2AK4 ZNF18 ADRB3 ASPDH ATOSA ZNF271P OSCAR ZNF396
GRK3 TMEM198 DYNC1I2 RBM25 ACTR8 GASK1A GOLGA6L9 TOP2B LRRC49 EHD4 KCNK6 MYO15B AMY1B TTTY14 NADSYN1 TTC3 CATSPERT TPGS2 ADGRB3 KIF7 ADAMTS1 ZNF211 KCNA3 PDE4DIP MIDEAS
N4BP2L1 PISD RPLP0 LOC90834 ULK1 LOC727820 PRPF18 ZNF16 UMAD1 UBE2O FAU DMTF1 GIMAP2 DCAF16 RUFY2 KDM5A VPS50 GMDS TPTE2P1 TENT4A CYTIP DCUN1D3 LTV1 RPL7 SLC66A1
NDFIP2 AMMECR1L MARCHF5 FNIP1 TRAPPC11 POTEF TMEM215 GMFB MAGEA1 GRIA1 ZNF557 LOC284600 ZKSCAN1 RAP2C MTMR9 ZNF268 ZNF493 TMPRSS15 ANKRD20A9P TMEM81 IFT81 KCNN2 ZDHHC17 VSX2 APLF
MAPRE2 FYRD1 TLCD5 NKTR RUSC1 TMEM135 PNPLA6 SFMBT1 TP53INP1 QRSL1 RCBTB1 PRMT9 NFKB1 BAHCC1 USP38 HDHD5 PAXIP1-AS2 DNAJC14 GRHL2 PDS5A DTNB ZNF793 NHSL2 ITGA11 XIST
UTP11 HSPB9 ZNF585A STAT2 ASXL3 PHEX SBF1P1 KIAA0319 SS18 HSPG2 WDR47 CIRBP EIF3H HRCT1 PWARSN EFNB1 NOB1 DUSP3 MCF2L2 ZNF100 CEP57 LMOD2 LARP7 TRPV6 LOC284912
CD1C KRTAP9-4 C17orf107 PES1 PAK1IP1 TOP1P2 DISP3 ARHGAP28 RNPC3 SMCO2 ZNF836 MTCL3 CACNG7 MARS2 ENTPD4 SWAP70 BTN2A1 ZNF547 SEC14L1 A1BG ZEB2 PDZD7 AZIN2 CEP290 KLHL20
UBE2E1 HAND2 PPT1 RPS15 MLKL GHRLOS FLAD1 RUNX2 HLA-DRB3 GLYATL3 SEC61A2 NKX6-3 PRAC1 DCAF15 HELT OR5K1 URGCP FGFR2 ACOT12 RNF170 RPS5

Low expression (110):
CHMP4B, RECQL4, SPRED1, FLJ37201, NR1D2, CLTRN, CDC25B, LOC100270746, ISCU, SUMF1, RRM2, LOC100287015, SLC25A43, MTLN, L3HYPDH, ARNT, BCAR3, LOC100133150, PLSCR4, FOXM1, PDK3, TICRR, CDC6, ZCCHC9, PCSK7,
MYLK4, LIN52, PLK1, PABIR1, MASTL, PGF, CLYBL, ANG, PKMYT1, TLR2, CCNA2, E2F7, HMGB3P30, RAB27A, LOC728024, EMILIN2, KRT10, WASH2P, ZSCAN30, ERMAP, HJURP, ZCWPW2, GINS4, ABHD3, BCKDHB,
CDC20, EXO1, SPMIP2, DMRTB1, DENND1C, ZCCHC2, QPCTL, CD59, NKAPP1, CENPF, IRAG1, HESX1, TNFAIP1, TMEM170A, RBKS, TMX1, GDPD1, KIF20A, JHY, LINC00598, FAM124A, EGLN3, NEIL3, TAS2R20, LOC728819,
TEKT1, GPX8, GRIN2C, ACR, CIMIP2A, SCN11A, RDM1, PRR13P3, ADGRL2, GPC6, WDFY3-AS2, BRI3BP, HSFY1, ARVCF, LOC100294362, RFX4, MRI1, TTLL4, CTSD, CHAF1B, GATM, TACC3, PTPN20, ZKSCAN4, ZSWIM1,
HSPA5, DYNLL2, H2AX, CLDN10, TEF, CIAO3, LZTR1, PEX2, CDNF, NDUFC1
